# glycolytic process through fructose-6-phosphate

Organism: Arabidopsis thaliana
Source: Gene Ontology annotations
Aspect: biological process
Evidence codes: IEA electronic annotation

The chemical reactions and pathways resulting in the breakdown of a monosaccharide into pyruvate, occurring through a fructose-6-phosphate intermediate, with the concomitant production of ATP and NADH.

Genes annotated directly: involved in, IEA (11):
PFK1, MEE51, PFK4, AT1G12000, PFK5, PFK3, PFK7, PFK6, AT1G76550, AT1G20950, PFK2

Further genes annotated to more specific terms (2):
AT1G22170 PGM

Identifier: GO:0061615
Synonyms: glycolysis through fructose-6-phosphate
Parent terms: is a glycolytic process
Child terms with annotated genes: glycolytic process through glucose-6-phosphate (2)
